# Aortic tortuosity

Organism: Homo sapiens
Source: Human Phenotype Ontology gene annotations

Abnormal tortuous (i.e., twisted) form of the aorta.

Genes with this phenotype in their diseases (8):
- SMAD6 (SMAD family member 6): aortic valve disease 2 (OMIM:614823, 1/20)
- SMAD3 (SMAD family member 3): aneurysm-osteoarthritis syndrome (OMIM:613795, 25/77)
- MFAP5 (microfibril associated protein 5): aortic aneurysm, familial thoracic 9 (OMIM:616166, 2/5)
- IPO8 (importin 8): VISS syndrome (OMIM:619472, 2/2)
- SLC2A10 (solute carrier family 2 member 10): arterial tortuosity syndrome (OMIM:208050, 14/15)
- EMILIN1 (elastin microfibril interfacer 1): arterial tortuosity-bone fragility syndrome (OMIM:620908, 6/6)
- ATP6V1A (ATPase H+ transporting V1 subunit A): autosomal recessive cutis laxa type 2D (OMIM:617403, 1/3)
- TGFB2 (transforming growth factor beta 2): Loeys-Dietz syndrome 4 (OMIM:614816, 3/5)

Genes in whose patients this phenotype was looked for and not seen (2):
- SMAD2 (SMAD family member 2): Loeys-Dietz syndrome 6 (OMIM:619656, 0/4)
- KLHL20 (kelch like family member 20): neurodevelopmental disorder with early-onset seizures, facial dysmorphism, and behavioral abnormalities (OMIM:621390, 0/13)

Identifier: HP:0006687
Parent terms: is a Abnormal aortic morphology
